Organism: Homo sapiens
Source: Enrichr library Jensen DISEASES
Set type: genes associated with a disease
Resource: http://diseases.jensenlab.org/

Genes (30):
ATM, ATMIN, ATR, BRCA1, BRCA2, CCDC82, CD40LG, CD79A, CDC25C, CDKN1A, CHEK1, CHEK2, CMC4, GADD45A, H2AX, LIG1, MRE11, NBN, NPAT, PRKDC, RAD50, RNF168, RPA2, SETX, TOPBP1,
TP53BP1, TRIM29, TTPA, VSTM2B, XRCC5

Set: Ataxia telangiectasia
